Organism: Xenopus tropicalis
Source: Alliance of Genome Resources disease annotations
Evidence codes: IEA electronic annotation

Associated genes (6):
- ampd1 (adenosine monophosphate deaminase 1): implicated via orthology, IEA based on AMD1 (Sce)
- ampd2 (adenosine monophosphate deaminase 2): implicated via orthology, IEA based on AMD1 (Sce)
- ampd3 (adenosine monophosphate deaminase 3): implicated via orthology, IEA based on AMD1 (Sce)
- clp1 (cleavage factor polyribonucleotide kinase subunit 1): implicated via orthology, IEA based on CLP1 (Sce)
- prdm13 (PR domain containing 13): implicated via orthology, IEA based on PRDM13 (Hsa)
- tbc1d23 (TBC1 domain family member 23): implicated via orthology, IEA based on tbc1d23 (Dre)

Further genes annotated to more specific terms (21):
slc25a46 tsen54 vps51 pclo vps53 exosc1 chmp1a ppil1 coasy tsen2 tsen15 exosc3 minpp1 rars2 sepsecs cdc40 atad3a tsen34 exosc9 exosc8 toe1

Disease: pontocerebellar hypoplasia
A neurodegenerative disease that is characterized by underdevelopment of the pons and cerebellum.
Identifier: DOID:0060264
Synonyms: congenital pontocerebellar hypoplasia; PCH; PONTONEOCEREBELLAR HYPOPLASIA
Parent terms: is a neurodegenerative disease; is a cerebellar disease
Child terms with annotated genes: pontocerebellar hypoplasia type 3 (1); pontocerebellar hypoplasia type 4 (1); pontocerebellar hypoplasia type 5 (1); pontocerebellar hypoplasia type 6 (1); pontocerebellar hypoplasia type 7 (1); pontocerebellar hypoplasia type 8 (1); pontocerebellar hypoplasia type 9 (1); pontocerebellar hypoplasia type 10 (1); neonatal lethal pontocerebellar hypoplasia, hypotonia, and respiratory insufficiency syndrome (1); pontocerebellar hypoplasia type 1 (5); pontocerebellar hypoplasia type 11 (1); pontocerebellar hypoplasia type 14 (1); pontocerebellar hypoplasia type 15 (1); pontocerebellar hypoplasia type 12 (1); pontocerebellar hypoplasia type 2 (6); pontocerebellar hypoplasia type 13 (1); pontocerebellar hypoplasia type 16 (1)
